Organism: Mus musculus
Source: Gene Ontology annotations
Aspect: biological process
Evidence codes: IBA biological aspect of ancestor; IEA electronic annotation; ISO sequence orthology

Genes annotated directly (1):
- Tmem132e (transmembrane protein 132E): involved in, IBA; IEA; ISO

GO term: posterior lateral line neuromast hair cell development
The process whose specific outcome is the progression of a posterior lateral line neuromast hair cell over time, from its formation to the mature structure. A neuromast hair cell is a hair cell that acts as a sensory receptor of the neuromast; it is morphologically polarized as a result of the relative position of the single kinocilium and the clusters of stereocilia on its apical surface. Cell development does not include the steps involved in committing a cell to a specific fate.
Identifier: GO:0035677
Parent terms: is a neuromast hair cell development; part of posterior lateral line neuromast hair cell differentiation
